Phenotype: Increased waist to hip ratio
Species: Homo sapiens
Database: Human Phenotype Ontology gene annotations
Description: Increased waist-to-hip ratio (WHR) is a measurement above the average for the dimensionless ratio of the circumference of the waist to that of the hips. WHR is calculated as waist measurement divided by hip measurement.
Identifier: HP:0031819
Synonyms: Increased waist-hip ratio; Increased waist-to-hip ratio; Increased WHR
Parent terms: is a Abnormal waist to hip ratio

Genes with this phenotype in their diseases (35):
- UCP3 (uncoupling protein 3): inherited obesity (OMIM:601665)
- NEUROD1 (neuronal differentiation 1): type 2 diabetes mellitus (OMIM:125853)
- POMC (proopiomelanocortin): inherited obesity (OMIM:601665)
- PAX4 (paired box 4): type 2 diabetes mellitus (OMIM:125853)
- RETN (resistin): type 2 diabetes mellitus (OMIM:125853)
- PTPN1 (protein tyrosine phosphatase non-receptor type 1): type 2 diabetes mellitus (OMIM:125853)
- IRS1 (insulin receptor substrate 1): type 2 diabetes mellitus (OMIM:125853)
- GPD2 (glycerol-3-phosphate dehydrogenase 2): type 2 diabetes mellitus (OMIM:125853)
- IGF2BP2 (insulin like growth factor 2 mRNA binding protein 2): type 2 diabetes mellitus (OMIM:125853)
- GCK (glucokinase): type 2 diabetes mellitus (OMIM:125853)
- IL6 (interleukin 6): type 2 diabetes mellitus (OMIM:125853)
- SDC3 (syndecan 3): inherited obesity (OMIM:601665)
- ADRB3 (adrenoceptor beta 3): inherited obesity (OMIM:601665)
- ABCC8 (ATP binding cassette subfamily C member 8): type 2 diabetes mellitus (OMIM:125853)
- PDX1 (pancreatic and duodenal homeobox 1): type 2 diabetes mellitus (OMIM:125853)
- SLC2A2 (solute carrier family 2 member 2): type 2 diabetes mellitus (OMIM:125853)
- AKT2 (AKT serine/threonine kinase 2): type 2 diabetes mellitus (OMIM:125853)
- ENPP1 (ectonucleotide pyrophosphatase/phosphodiesterase 1): type 2 diabetes mellitus (OMIM:125853); inherited obesity (OMIM:601665)
- HNF1B (HNF1 homeobox B): type 2 diabetes mellitus (OMIM:125853)
- AGRP (agouti related neuropeptide): inherited obesity (OMIM:601665)
- TCF7L2 (transcription factor 7 like 2): type 2 diabetes mellitus (OMIM:125853)
- NR0B2 (nuclear receptor subfamily 0 group B member 2): inherited obesity (OMIM:601665)
- SLC30A8 (solute carrier family 30 member 8): type 2 diabetes mellitus (OMIM:125853)
- CARTPT (CART prepropeptide): inherited obesity (OMIM:601665)
- HMGA1 (high mobility group AT-hook 1): type 2 diabetes mellitus (OMIM:125853)
- PPP1R3A (protein phosphatase 1 regulatory subunit 3A): type 2 diabetes mellitus (OMIM:125853)
- HNF1A (HNF1 homeobox A): type 2 diabetes mellitus (OMIM:125853)
- MAPK8IP1 (mitogen-activated protein kinase 8 interacting protein 1): type 2 diabetes mellitus (OMIM:125853)
- IRS2 (insulin receptor substrate 2): type 2 diabetes mellitus (OMIM:125853)
- LIPC (lipase C, hepatic type): type 2 diabetes mellitus (OMIM:125853)
- PPARG (peroxisome proliferator activated receptor gamma): type 2 diabetes mellitus (OMIM:125853); inherited obesity (OMIM:601665)
- KCNJ11 (potassium inwardly rectifying channel subfamily J member 11): type 2 diabetes mellitus (OMIM:125853)
- MTNR1B (melatonin receptor 1B): type 2 diabetes mellitus (OMIM:125853)
- HNF4A (hepatocyte nuclear factor 4 alpha): type 2 diabetes mellitus (OMIM:125853)
- GHRL (ghrelin and obestatin prepropeptide): inherited obesity (OMIM:601665)
